# anterior swim bladder bud

Organism: Danio rerio
Source: Alliance of Genome Resources curated wild-type expression
Aspect: zebrafish anatomy

Portion of tissue that forms from the swim bladder epithelium at the anterior end of the swim bladder.

Genes expressed here (1):
- wif1 (wnt inhibitory factor 1): (Larval:Protruding-mouth, RNA in situ) PMID:22008465

Identifier: ZFA:0005337
Parent terms: is a anatomical entity; is a portion of tissue
